follicular B-cells
Mus musculus, Enrichr library Mouse Gene Atlas

Set type: genes expressed above or below average in a tissue or tissue sample
Resource: http://biogps.org/downloads/

Genes (603):
Ankle2, Zhx2, Ppcdc, Sirt7, Fuz, 4930523C07Rik, Pon2, Cpsf6, Pikfyve, Trim35, Polm, Ccdc88c, Sf3b2, D730005E14Rik, Gpd1l, Srsf3, Prr5, 5033423O07Rik, Zfp592, LOC100504348, S1pr4, Fam43a, 9430032J07Rik, Mapk11, Il9r,
Mif4gd, Arhgap4, Ripor2, 4933408M05Rik, Bach2, Foxn3, Atf7ip, Slc15a4, Setd2, LOC100503944, Gmcl1, Ralgps2, Samd9l, 4732440D04Rik, Pax5, Ckap5, Fcer2a, Cr2, Exoc1, Gm5141, Ccr6, Septin6, Gm9861, Ankfy1, Slamf1,
D530017H19Rik, Rnf167, Rad50, Igf1os, Kat6a, B3gnt8, Arhgap17, Rab30, Trim34a, Csk, Plekha2, Brwd1, Amn1, Phb2, Plekhj1, Farsb, D7Ertd758e, Tgfbr2, Csnk1g3, Iqgap1, Zfp397, Nedd9, Cd52, Rbm26, Srpk3,
Zfp934, Man2a2, Tbc1d5, Jkamp, Chchd3, Fmnl1, Calhm2, Nrm, Rabep2, Tubg2, Mideas, Recql5, LOC100504841, Arhgef18, Agap2, Nop53, Gfm2, Mef2c, Rasgrp3, Ino80d, Ca10, Parp1, 2810002D19Rik, Ppp4r3b, Zscan20,
Vmn1r50, 4930405G09Rik, Ublcp1, Ppp4r3a, Kif21b, Tut4, Gpr18, H2-Aa, Gm8369, Phf8, Bend5, Zfp385b, Son, Acap1, A530088E08Rik, P2ry10, Cyp4f18, Fkbp5, Celf1, Vars1, Atg16l2, Apobec3, Ppp1r18, Foxp1, Crlf3,
Ier5, Sh3bp5, Rbm25, Spib, Shisa5, Git2, Snord104, Usf1, Card11, Mast4, Igkv14-111, Irf3, Cyth1, Siglecg, Cxcr4, Pml, Cxcr5, Dennd1c, AY512938, Mast2, Rasgrp2, Gimap4, AI662501, Zfp869, Sf3b1,
B130065D12Rik, Map4k1, Blnk, 4933411K05Rik, Chst3, Tnfrsf13b, Exosc1, Rubcn, Cdc14a, Ltb, Icosl, 4930556A20Rik, Rnf216, Sp100, Gimap6, Trim12c, Ino80, Ankrd44, Ebf1, Kmt5b, Otulin, Btla, Cmah, Phrf1, Lrrk2,
Ttpal, BC065397, Prr14, Fnbp4, Igkv8-30, Cts8, Ptprcap, Dusp2, Usp24, Vmn1r172, Igk, Mzb1, Arhgef1, Phf12, Fcrla, Fcrl1, Ap1s3, Nfatc3, Pxdc1, Pten, Cdk12, Ighv14-2, Mysm1, D130062J21Rik, Elf4, Cd19,
Chd8, HPVC-PS, Fgd3, Whrn, Snx30, Akap8, Fbxo4, Ankhd1, Fermt3, 4930564B12Rik, Pik3ca, Gas5, Eml4, Tas1r3, Sptlc1, Iglv1, BC016423, Acox3, Ankrd13c, Tk2, Baz1a, Zfp84, Macf1, Baz1b, Grk2,
Ms4a1, H2-DMa, Txndc16, Gpr183, Zfp729a, Saysd1, Dhx57, C87115, Zmym5, 4933402E15Rik, Baz2a, Tmem243, Il16, 4932412D23Rik, Tnfrsf13c, H2-Oa, H2-Ob, B4galnt1, Gigyf1, Sufu, Rbm12b1, Plcg2, Ythdc1, Traf3ip3, Prrc2c,
Gga2, Dus2, H2-Eb2, A530030E21Rik, Tbc1d10c, BC032203, Strada, Baz2b, E230032D23Rik, Psd4, C030046G05, Taf4, Map4k2, GM1409, Mpc2, Cpsf3, Lbh, Vav2, Ppcs, 1300014J16Rik, BC017643, 4930445K14Rik, 4833422M21Rik, Scaf11, Swap70,
Cbx7, Pqbp1, Lta, Cog5, Zfp606, 9030607L02Rik, Fli1, Coro1a, Irf4, Zdhhc18, Evi2a, Tgfb1, Kmt2e, Lpar2, Raver1, H3f3a, Stk17b, Ptpn6, Dcph1, Mon1b, Gimap1, H2-Eb1, H2-DMb2, Tmem131l, Zfp865,
AI317158, Filip1l, Mcm9, Traf5, Dennd1b, Senp7, Arhgap45, Yeats4, Ccnt1, Rnf2, Lmf1, Rprd2, Trpc2, Hmgxb4, Aff3, C030040A22Rik, Mdp1, Ets1, Arid4b, Hsh2d, Itsn2, Sharpin, Vpreb3, Zfp62, Il17ra,
Pus3, Cd74, Rhof, Arhgef3, Tm9sf1, Hvcn1, Cd37, Bank1, 4930432F04Rik, Trpc4ap, Zfp318, Blk, Cr1l, Gpr174, Golgb1, Chd4, Cd79a, Pold1, Adamts16, Tmem168, Ncstn, A430110A21Rik, Prkd2, Tlr1, Foxo1,
Arfrp1, Clk4, Osgepl1, Svs3a, B3gnt5, LOC100503334, Smg1, Mgrn1, Fbxl6, Kcna3, Slamf6, Add3, Prkrip1, Cdkn2aip, Trim5, Pou2af1, Hip1r, AA511261, Ppdpf, Septin1, Dgkd, Fcho1, Smc6, D10Bwg1070e, Ly6e,
Dennd5b, Marchf1, Sash3, Cdk13, Pxk, LOC100505066, H2-Ab1, Arid1a, Cxxc1, Trmt1l, Wdr38, Slc10a7, Irf2, Abi3, 5830408C22Rik, Zfp353-ps, Cnr2, 5730488B01Rik, LOC100503847, Carmil2, Snrnp70, Pold4, Supt20, Hdac10, Nfkb2,
Gadd45gip1, Gm3556, Trim7, Arhgap15, Dctn4, Rad9a, Sesn1, Treml2, Med12, Crebzf, Bptf, Angptl1, Polr3f, Wdr44, Grk6, Man1a, Szt2, Sap30bp, Fam76b, Sfpq, Tubgcp6, Igkv15-103, Ighm, Rae1, Ablim1,
Ly6d, Mettl17, Ikzf1, Recql, Rcsd1, Rfx2, Iah1, Tbl3, Bcl11a, Ikbkb, AI662175, 2810405F17Rik, Smap2, 2810004I08Rik, Pnrc2, Rbm5, Rhoh, 3110067C02Rik, 5830407E08Rik, Mau2, Esco1, AW125646, Btg2, Crip3, Rbm39,
Crtc2, Ccm2, Sipa1, Wipf1, Grap, Cntrl, Mbd4, L3mbtl3, Cd22, Invs, Kansl1, 6330562C20Rik, Ptp4a3, Cables2, Pou2f1, Fbxw2, Cd38, Ambra1, Arb2a, Lax1, Safb2, Zfp740, Pou2f2, Ciita, Dok3,
4930518I15Rik, Dmac2, Rassf2, Kdm2a, 4930453J04Rik, 5530601H04Rik, Tcf3, 3110037C07Rik, Wdr20rt, Pde4b, Prpf6, Fchsd2, 5830468K08Rik, A130071D04Rik, Nsd1, 6720482G16Rik, Xkrx, Rapgef6, Snn, Rabgap1l, Syvn1, Nr2e3, Ctso, Limd2, Rgs19,
LOC100502856, Igkv6-20, Limk2, Mycbp, 0610030E20Rik, Snx29, Arpc5l, Angel2, Ctcf, Gimap3, Oxa1l, Cd79b, Anp32a, Bcar3, Nxf1, Abhd17b, Trmt2a, Ankzf1, Prpf4b, Sgms1, Sting1, Evl, Syk, Rab5b, Pgap1,
Napsa, Inpp5f, Bnip1, Ddx54, Dnajc17, Rwdd3, Klf2, St6gal1, Ly86, Unc93b1, 4833420G17Rik, Tfam, Tbx6, 4833447I15Rik, Slc9a7, Zdhhc20, Zfp493, Gimap5, AU015892, Lmbrd1, Gimap7, Traf3, Pramel7, Scaf8, Zfp36l1,
Adrb2, Map3k14, Zdhhc17, Avl9, AI504432, Dipk1a, Slx1b, Irag2, Zfp868, Akna, Sike1, Sh2d3c, C76669, Pde7a, Grcc10, Slc12a6, Pola1, Calcoco1, Phip, Tmc8, Xpo7, Gm32819, Xab2, 1700030K09Rik, 4930517E11Rik,
Jakmip1, 2510022D24Rik, Hmgcl, Ikzf3, Il21r, Zfp335, Prcc, Cox20, Rsl1, Cd180, Gpbp1, Rasal3, Zfp207, Rin3, 4632427E13Rik, Prpf39, Rara, Jpx, Hltf, Sell, Med13, 2700008E08Rik, Tspan32, Ogt, Cd72,
Fcmr, Pkig
